WM-8014
Homo sapiens, Probes & Drugs

Targets (4):
- KAT5 (lysine acetyltransferase 5): biochemical pActivity 6.05
- KAT6A (lysine acetyltransferase 6A): biochemical pActivity 8.1; cellular pActivity 7.19
- KAT6B (lysine acetyltransferase 6B): biochemical pActivity 7.55; cellular pActivity 7.55
- KAT7 (lysine acetyltransferase 7): biochemical pActivity 6.3
